# ZNF718 (zinc finger protein 718)

Organism: Homo sapiens
Source: ChEA3 tissue library, muscle
Content: genes co-expressed with the factor in samples of this tissue

Co-expressed genes (300):
ALPP, SIGLEC14, CCDC197, RP11-177B4.1, PZP2P, ZNF969P, CTD-2666L21.1, BMS1P4, HMGN2P46, RP11-529I21.2, RP13-644M16.4, AC093642.5, ZC3H10, RP11-536P16.4, AC092835.2, RP11-403I13.4, CCDC196, RP11-23J9.7, CEP164P1, SMURF2P1, YTHDF3, PKD1L3, BMS1P7, PFN1P6, BMS1P22,
MRPL35P3, RP11-433C9.3, C3orf85, RP11-848G14.2, RP11-55J15.2, DEFB109B, CTD-2313N18.7, ANTXRLP1, RNASE2, TMEM247, RP11-697N18.3, REG3A, AC025263.3, PDZK1P1, RP11-322N21.2, RP5-937E21.8, AC004381.8, RP11-84A14.6, RP11-77K12.5, GS1-600G8.4, LMAN1L, CTD-2285G11.1, GIMD1, CEACAM20, SIGLEC22P,
CYP4A26P, TINCR, OOSP1, IGHE, PPP1R2P1, RP11-343C2.7, CASP8AP2, MS4A15, CYP4F2, CPLX3, FAM25BP, GLUD1P6, DEFB109D, OR7E101P, LMO7DN, ANKRD62P1, ENPP7P3, MGAM2, NME2P1, PFN1P3, SAA2-SAA4, RP4-614O4.11, UOX, SEPTIN14P19, CTD-2547E10.6,
CD99P1, RP11-1223D19.2, BMS1P3, RP11-343C2.9, RP11-206L10.8, RP11-586K12.13, OR5H5P, SPINK7, TCL1B, PSPC1P1, RP11-15B24.3, EXO5, XX-FW81066F1.2, HSD3B1, C11orf97, RNF186, LINC00431, CLEC20A, RP11-885B4.2, RP11-382B18.5, RNY4P13, SNX18P26, AC007389.1, AC144568.4, RP11-73B2.6,
AC090958.5, SPTLC1P1, RP3-465N24.5, WASHC2FP, FAM25A, TRIM26BP, WHR1B, GRAMD4P2, AC005779.2, PGBD4P3, IFITM4P, NBPF5P, CSPG4P3Y, SCAMP1, ANTXRL, RP11-402G3.5, RNASE7, IMPA1P1, DEFB131A, AC003958.1, KRT41P, CSPG4P4Y, TMED6, ACSM4, GOLGA8M,
ACMSD, ATXN3L, PARP4P3, MUC22, OR5BK1P, MIPEPP3, RP11-741G21.1, RP11-192N10.2, RP11-508N22.9, RP11-69H7.2, RP11-353N4.5, RP11-1223D19.1, PFN1P4, UBXN8, HSFY2, FAM91A3P, SRD5A2, SNX18P2, RP11-131M6.1, PRSS51, SIGLEC6, NR2E3, PRSS2, PPP1R2P2, CTC-479C5.6,
RP11-145E5.5, HCG22, FCGR1A, RAB40AL, VPS11, AC009120.3, ENPP7P4, TDH, RPS21P4, RP11-686G8.1, CYP2G1P, CSPG4P5, RP11-119D9.4, TRGV3, C3orf86P, RP11-83J16.3, LINC00674, KRTAP5-2, GJB4, RP11-141C7.5, RP11-294C11.9, ZP3RP, RP11-403I13.9, SFTA2, OR5BT1P,
ZNF761, ULK4P2, XXBAC-BPG32J3.20, RP11-262H14.11, RP11-303G3.6, RP11-236F9.2, OR4N2, ATE1OSP, HMGN2P27, TEX21P, RP11-369J21.13, FAM187B2P, UBE2Q2P6, H3P4, AL365273.1, RP11-1221G12.2, OR4A40P, RPSAP41, RP11-553K23.2, BP-2171C21.2, RNF2P1, RP11-815J4.6, CHST4, KRT18P12, ESRRAP2,
PDE4DIPP4, RP11-440I14.4, RP11-104G3.2, PGA4, VMA12, GPR79P, PPP1R2, RP11-505K9.4, RNASE3, UBE2Q2P16, MT1X, RP11-346J10.2, ZBTB32, HCG27, PPP1R2P6, HMGN2P20, RP11-407P15.1, SUGT1P3, AP005242.1, RP11-475I24.9, DEFB109A, AC108938.5, RP11-495P10.10, AC000095.12, RP11-403P17.5,
AC243587.1, HMGN2P5, ZBTB45P1, CTC-295J13.3, RRN3P2, RP11-106M3.2, OR2A1, HLA-DRB6, RP11-27I1.4, ZNF550, MRPS6P2, RP11-81A22.5, TMEM139, RP11-157L3.6, RP11-474N8.9, RP11-402G3.3, RP11-50E11.2, RP11-213G2.1, RP11-166N6.3, GS1-259H13.13, AC090774.2, RP11-844P9.2, FAM74A3, RP11-274B21.13, PLGLB2,
CTC-459F4.6, TMEM238L, RP11-478C6.2, RP11-322E11.6, RP11-335G20.7, CALHM6, SPDYE18, LILRA3, SMIM2, MOXD2P, DNAJB13, KIF28P, PDXDC2P, LA16C-306E5.2, NPM1P23, AC018804.6, AC010547.9, RP11-204M4.2, NUPR2, ABCB1, CTC-250P20.2, OR2C3, KIZ, RP11-248C1.3, SRP54-AS1,
RPL23AP53, ACKR5, RP11-466P24.5, DPPA2P4, NKX6-2, GLUD1P2, TPTE2P3, OR6E1P, GJA9, RP11-294C11.11, CYP2G2P, HNRNPCP2, AGAP13P, RP11-96L14.7, MICE, RP11-763B22.3, RP11-672F9.1, MBL1P, GHRL, TRGV4, NFATC3, UGT2B7, RP11-605P22.1, PGA5, PPP1R2B
